# negative regulation of protein sumoylation

Organism: Homo sapiens
Source: Harmonizome dataset GO Biological Process Annotations 2023
Set type: biological process
Association: gene-biological process associations from curated gene annotations
Measurement: association by literature curation

Any process that stops, prevents, or reduces the frequency, rate or extent of the addition of SUMO groups to a protein. (Gene Ontology, GO_0033234)

Genes (7):
- CAPN3 (calpain 3)
- GNL3L (G protein nucleolar 3 like)
- PIAS3 (protein inhibitor of activated STAT 3)
- FSCB (fibrous sheath CABYR binding protein)
- CTNNB1 (catenin beta 1)
- PARK7 (Parkinsonism associated deglycase)
- MAGEA2 (MAGE family member A2)

Link: http://amigo.geneontology.org/amigo/term/GO_0033234
